Organism: Mus musculus
Source: Gene Ontology annotations
Aspect: biological process
Evidence codes: IDA direct assay; IEA electronic annotation; IGI genetic interaction

Genes annotated directly (4):
- Ncor1 (nuclear receptor co-repressor 1): acts upstream of or within, IGI with Ncoa1 PMID:24550004
- Ncoa2 (nuclear receptor coactivator 2): acts upstream of or within, IDA PMID:24550004 | involved in, IEA
- Inhbb (inhibin beta-B): involved in, IEA
- Ncoa1 (nuclear receptor coactivator 1): acts upstream of or within, IGI with Ncor1 PMID:24550004 | involved in, IEA

GO term: cellular response to Thyroglobulin triiodothyronine
Any process that results in a change in state or activity of a cell (in terms of movement, secretion, enzyme production, gene expression, etc.) as a result of a Thyroglobulin triiodothyronine stimulus.
Identifier: GO:1904017
Parent terms: is a cellular response to chemical stimulus; is a response to Thyroglobulin triiodothyronine
